Organism: Mus musculus
Source: Mouse Genome Informatics, Mammalian Phenotype annotations of single-gene genotypes

Genes whose perturbation gives this phenotype (3):
- Aktip (AKT interacting protein): Aktip<tm1a(EUCOMM)Hmgu>/Aktip<tm1a(EUCOMM)Hmgu> PMID:29635765
- Pole4 (polymerase (DNA-directed), epsilon 4 (p12 subunit)): Pole4<tm1(KOMP)Vlcg>/Pole4<tm1(KOMP)Vlcg> PMID:29754823
- Trp53bp1 (transformation related protein 53 binding protein 1): Trp53bp1<tm1Jc>/Trp53bp1<tm1Jc> PMID:23254285

Phenotype: increased cellular sensitivity to hydroxyurea induced cell death
greater incidence of cell death following exposure to hydroxyurea
Identifier: MP:0008409
Synonyms: decreased cellular resistance to hydroxyurea; increased cellular susceptibility to hydroxyurea
Parent terms: is a increased cellular sensitivity to alkylating agent induced cell death
